NYAP1 (Homo sapiens): relations recorded in curated interaction databases

NYAP1 interacts with ACOT9 (BioGRID) [PMID 21946561]; ARHGAP26 (BioGRID) [PMID 21946561]; CUL3 (IntAct/BioGRID) [PMID 21145461]; CYFIP1 (BioGRID) [PMID 21946561]; CYFIP2 (BioGRID) [PMID 21946561]; FYN (IntAct) [PMID 31413325]; HCFC1 (IntAct/BioGRID) [PMID 30021884]; LMNA (IntAct/BioGRID) [PMID 30021884]; NCKAP1 (BioGRID) [PMID 21946561]; PIK3R1 (BioGRID) [PMID 21946561]; PIP5K1C (IntAct) [PMID 35044719]; PRX (IntAct/BioGRID) [PMID 30021884]; TLN1 (IntAct/BioGRID) [PMID 35044719].